Gene list: TG(15:0/22:2(13Z,16Z)/22:4(7Z,10Z,13Z,16Z))
Species: Homo sapiens
Database: Harmonizome dataset HMDB Metabolites of Enzymes
Link: http://www.hmdb.ca/metabolites/HMDB43560
Set type: metabolite
Association: protein-metabolite associations by manual literature curation
Measurement: association by literature curation

Genes (34):
APOA5, P4HB, CPT2, LIPF, DGAT1, APOB, SLC27A1, MOGAT2, MTTP, PLB1, MOGAT3, PNPLA3, CD36, MGLL, LPL, APOC3, CEL, CES1, PNLIPRP1, LIPA, APOA4, LIPC, MOGAT1, PNLIPRP2, PNLIP,
PNPLA4, CPT1A, LIPG, CPT1B, DGAT2, APOE, LIPE, APOA1, CETP
